Organism: Homo sapiens
Source: GenCC gene-disease validity submissions

Genes (1):
- DYSF (dysferlin): supportive (autosomal recessive, Orphanet) PMID:19084402

Disease: congenital myopathy, Paradas type
Identifier: MONDO:0016049
